# ROCK1 (Rho associated coiled-coil containing protein kinase 1)

Organism: Homo sapiens
Source: KEA3, Cheng.PPI library
Content: binding partners compiled by Cheng and colleagues

Interacting proteins (29):
- ADD1 (adducin 1)
- ARHGAP24 (Rho GTPase activating protein 24)
- ARRB1 (arrestin beta 1)
- CASP3 (caspase 3)
- CDC25A (cell division cycle 25A)
- CDC34 (cell division cycle 34, ubiquitin conjugating enzyme)
- CFL1 (cofilin 1)
- CRMP1 (collapsin response mediator protein 1)
- DES (desmin)
- DPYSL2 (dihydropyrimidinase like 2)
- EZR (ezrin)
- GAB1 (GRB2 associated binding protein 1)
- GFAP (glial fibrillary acidic protein)
- HNRNPA1 (heterogeneous nuclear ribonucleoprotein A1)
- IRS1 (insulin receptor substrate 1)
- ITSN2 (intersectin 2)
- LIMK1 (LIM domain kinase 1)
- LIMK2 (LIM domain kinase 2)
- MSN (moesin)
- PFN2 (profilin 2)
- PPP1R12A (protein phosphatase 1 regulatory subunit 12A)
- PTK2 (protein tyrosine kinase 2)
- RDX (radixin)
- RHOA (ras homolog family member A)
- RHOC (ras homolog family member C)
- RND3 (Rho family GTPase 3)
- SMAD2 (SMAD family member 2)
- TSG101 (tumor susceptibility 101)
- VIM (vimentin)
